Organism: Homo sapiens
Source: miEAA, MNDR precursor

microRNAs (34):
hsa-mir-10a hsa-mir-214 hsa-mir-125b-1 hsa-mir-15b hsa-mir-103a-1 hsa-mir-140 hsa-mir-27b hsa-mir-126 hsa-mir-20b hsa-mir-191 hsa-mir-99b hsa-mir-423 hsa-mir-93 hsa-mir-100 hsa-mir-24-1 hsa-let-7e hsa-mir-499a hsa-let-7c hsa-mir-30e hsa-mir-451a hsa-mir-27a hsa-mir-23a hsa-mir-23b hsa-mir-145 hsa-mir-320a
hsa-mir-19a hsa-mir-374a hsa-mir-181a-1 hsa-mir-19b-1 hsa-mir-342 hsa-mir-20a hsa-mir-101-1 hsa-mir-1-1 hsa-mir-26b

microRNA set: Supravalvar aortic stenosis
